microRNA set: protein localization to cytosolic proteasome complex involved in ERAD pathway (GO:1904379)
Species: Homo sapiens
Database: miEAA, GO Annotations indirect mature

microRNAs (128):
- hsa-let-7b-5p
- hsa-miR-1226-3p
- hsa-miR-1238-3p
- hsa-miR-1247-3p
- hsa-miR-1250-3p
- hsa-miR-1264
- hsa-miR-1277-5p
- hsa-miR-1288-5p
- hsa-miR-130b-5p
- hsa-miR-142-3p
- hsa-miR-149-3p
- hsa-miR-153-5p
- hsa-miR-155-3p
- hsa-miR-16-5p
- hsa-miR-190a-3p
- hsa-miR-1910-3p
- hsa-miR-193b-3p
- hsa-miR-193b-5p
- hsa-miR-197-3p
- hsa-miR-218-5p
- hsa-miR-222-3p
- hsa-miR-30c-1-3p
- hsa-miR-30c-2-3p
- hsa-miR-3122
- hsa-miR-3170
- hsa-miR-3174
- hsa-miR-3187-3p
- hsa-miR-3190-3p
- hsa-miR-329-3p
- hsa-miR-331-3p
- hsa-miR-33a-3p
- hsa-miR-34a-5p
- hsa-miR-362-3p
- hsa-miR-3622a-3p
- hsa-miR-3622b-3p
- hsa-miR-3663-5p
- hsa-miR-3672
- hsa-miR-3689d
- hsa-miR-3714
- hsa-miR-371a-5p
- hsa-miR-371b-5p
- hsa-miR-372-5p
- hsa-miR-373-5p
- hsa-miR-377-3p
- hsa-miR-377-5p
- hsa-miR-378a-5p
- hsa-miR-382-5p
- hsa-miR-3913-5p
- hsa-miR-3941
- hsa-miR-3978
- hsa-miR-409-3p
- hsa-miR-4433a-3p
- hsa-miR-4435
- hsa-miR-4436b-5p
- hsa-miR-4442
- hsa-miR-450a-1-3p
- hsa-miR-4514
- hsa-miR-4528
- hsa-miR-4537
- hsa-miR-4540
- hsa-miR-455-3p
- hsa-miR-4692
- hsa-miR-4701-5p
- hsa-miR-4716-5p
- hsa-miR-4728-5p
- hsa-miR-4753-3p
- hsa-miR-4755-3p
- hsa-miR-4781-3p
- hsa-miR-4786-5p
- hsa-miR-4789-3p
- hsa-miR-4789-5p
- hsa-miR-4799-5p
- hsa-miR-484
- hsa-miR-5002-5p
- hsa-miR-5011-5p
- hsa-miR-548az-5p
- hsa-miR-548l
- hsa-miR-548n
- hsa-miR-548s
- hsa-miR-548t-5p
- hsa-miR-5580-3p
- hsa-miR-5694
- hsa-miR-588
- hsa-miR-603
- hsa-miR-6072
- hsa-miR-6073
- hsa-miR-6077
- hsa-miR-6079
- hsa-miR-6086
- hsa-miR-6131
- hsa-miR-6134
- hsa-miR-615-3p
- hsa-miR-616-5p
- hsa-miR-642a-3p
- hsa-miR-642b-3p
- hsa-miR-6499-3p
- hsa-miR-6509-3p
- hsa-miR-6511a-5p
- hsa-miR-6513-5p
- hsa-miR-6516-5p
- hsa-miR-670-3p
- hsa-miR-6765-3p
- hsa-miR-6768-5p
- hsa-miR-6785-5p
- hsa-miR-6788-5p
- hsa-miR-6799-5p
- hsa-miR-6807-5p
- hsa-miR-6838-3p
- hsa-miR-6843-3p
- hsa-miR-6848-3p
- hsa-miR-6851-5p
- hsa-miR-6855-5p
- hsa-miR-6864-3p
- hsa-miR-6883-5p
- hsa-miR-6890-5p
- hsa-miR-6891-3p
- hsa-miR-7-5p
- hsa-miR-7106-5p
- hsa-miR-7162-3p
- hsa-miR-744-5p
- hsa-miR-760
- hsa-miR-769-5p
- hsa-miR-7847-3p
- hsa-miR-8485
- hsa-miR-887-5p
- hsa-miR-921
- hsa-miR-92a-3p
- hsa-miR-92b-3p
